Organism: Sus scrofa
Source: Gene Ontology annotations
Aspect: molecular function
Evidence codes: IBA biological aspect of ancestor; IEA electronic annotation

Genes annotated directly (3):
- NPY1R: enables, IEA; IBA
- NPY2R: enables, IBA; IEA
- NPY5R: enables, IBA; IEA

GO term: peptide YY receptor activity
Combining with gut peptide YY to initiate a change in cell activity.
Identifier: GO:0001601
Parent terms: is a neuropeptide Y receptor activity
